# abnormal cell morphology

Organism: Schizosaccharomyces pombe
Source: PomBase single-locus phenotype annotations
Further genes annotated only to more specific terms: 1777

A cell phenotype characterized by altered cell morphology, i.e. the size, shape, or structure of the cell is abnormal.

Genes whose perturbation gives this phenotype (1):
- bgs4 (cell wall and secondary septum 1,6 branched 1,3-beta-glucan synthase catalytic subunit Bgs4): pbr1-8 (amino_acid_mutation, Not assayed or wild type, microscopy) PMID:34959732

Identifier: FYPO:0000005
Parent terms: is a cellular physical quality phenotype; is a abnormal cell phenotype
Child terms with annotated genes: abnormal spore morphology (54); abnormal cell morphology during nitrogen starvation (92); abnormal vegetative cell morphology (1688); abnormal cell shape (1652); abnormal cell size (1108)
